Organism: Homo sapiens
Source: Harmonizome dataset TargetScan Predicted Conserved microRNA Targets
Set type: microRNA
Association: target gene-microRNA associations predicted using conserved miRNA seed sequences
Measurement: association by computational motif search

Genes (270):
PPM1A, HOXA1, MAK16, ABI2, KCTD21, DIAPH1, PDE4D, ONECUT2, PPP3CB, WIPF2, CHD8, TRIM27, RHOQ, C6orf47, ZNF324, P2RX1, TTC28, CYS1, ZSWIM6, EP300, PURB, SPTLC2, RNF150, ETV4, IGF2R,
ERF, SOCS3, ELP5, ZNF609, SYT6, MYL2, NPC2, GRM5, SAMD10, TEAD3, ACAN, ADCY5, NPTXR, PIANP, SF3B3, PKM, ALG9, AXL, CALN1, SP7, NCSTN, RNF5, SLC8A3, ANXA6, ZNF385A,
SYNPO2, TMPRSS13, KMT2D, SLC27A4, ZBTB47, ARPC4, EPHB3, PPFIBP1, TRABD2B, MLLT6, SYNGAP1, CCNE1, SEMA4G, FBXO28, RGS7BP, ANK2, GSK3A, HYCC2, NEUROD6, PLXND1, SDK2, DRC4, EFNB1, ASIC2, ALPK3,
MIDEAS, GPR61, PAIP2B, CAPN12, PSKH1, ZC3H10, RAP1GDS1, PSME3, AMOT, SPARC, DHDDS, CSMD2, RTL5, PDXP, CBX5, MAPT, RANBP2, CLYBL, MYADM, SCRT2, PRR15L, GNAT1, NCCRP1, POU4F1, CHRNB4,
DAAM2, CMIP, PHF8, CCDC178, DDN, RAB15, CASP14, PLEKHA8, FICD, KRT4, NEDD4L, GPR173, SEL1L, MTMR12, SLC39A13, CLCN5, HNRNPUL1, TMEM53, CACNG2, THRA, SLC4A8, GALNT10, UNC80, KIAA0930, DIRAS1,
GABARAP, RELCH, CAMKK1, SMARCAD1, MSL2, STEAP3, SEZ6, VSIG1, OPTC, GNPNAT1, PIP5K1A, ABHD13, SCAI, BTBD7, NPTX1, LRRC3, IL17REL, MTF1, ADAMTS9, TMEM119, HEG1, ETNK2, RAB5B, ASB8, SLC41A1,
GGCX, LHX1, HECW1, DNAJA2, TAB3, FGD4, CELF6, KLHDC3, ZFYVE28, PLAGL2, CORO2A, ZBTB39, SAP30BP, SLC2A3, CAPN6, RGS6, GGACT, SOX12, FIMP1, PTMS, OTUD3, NDRG2, CGNL1, ATXN7L3B, ACVR2B,
ADAM19, ELF3, RAPH1, EML6, GATAD2B, PPP2R1A, AKT2, BMF, DPF2, BAG1, TSPAN3, SORT1, CYLD, NRP2, TNFAIP1, SLC16A14, ATXN7L2, SLC5A6, NALF2, ATP1B2, ANPEP, TBKBP1, LINC01465, CTSC, BIN3,
DMWD, HPCAL4, TAOK1, ATP1B4, CDK2AP2, ITGB3, FAM133B, TRIM41, SLC4A4, ZNF362, PAX8, BSDC1, FBXL19, GNA12, SLC26A9, ST3GAL1, LINC03040, SYPL2, CERCAM, ZKSCAN2, GJA3, RSBN1, C14orf119, FBXO41, TNFAIP8L2-SCNM1,
SCNM1, WNT1, TMEM178B, MED1, ARL8A, NOVA1, POU2AF1, TMEM164, AP1S1, TCF4, ARX, ANKIB1, SSPN, MTCL2, CACNB1, KLHL26, CRTC1, ZNF792, FOXP2, RUSF1, NECTIN1, ELAVL3, PLXNA4, TNFSF15, KCNN3,
VAX1, TENM1, MEF2D, SPATA2, RANBP10, IGF2BP1, ZNRF1, ZHX3, AKAP5, CAPRIN1, HMGA2, SLC6A17, WNT7B, NAA30, VAPB, RIMS4, GABRA4, AAK1, TRIM67, PTPRT

Gene set: hsa-miR-3689d
Link: http://www.targetscan.org/cgi-bin/targetscan/vert_70/targetscan.cgi?mirg=hsa-miR-3689d
